# SP8 (Sp8 transcription factor)

Organism: Homo sapiens
Source: ChEA3 tissue library, innate immunity
Content: genes co-expressed with the factor in samples of this tissue

Co-expressed genes (300):
TRAJ50, HS3ST4, RP13-16H11.9, CYP4F22, H4C4, FER1L6, RP11-127H13.1, PPEF2, CP, ESR1, C1DP5, KRTAP19-3, H2AC14, SLC28A3, MTCYBP14, HPGD, PLLP, XXBAC-BPG170G13.31, TRAJ24, H4C8, FRRS1, TRAJ11, H4C6, H2AC4, RP11-393N21.1,
PHACTR2, RP11-745A24.3, ANO5, SALL4P5, OR8G5, RP11-62H7.3, RP13-77O11.12, H3C7, GXYLT1P3, ZFHX3, HMGN1P12, DDO, AC008268.2, RP11-125F14.2, EPHA3, H2BC10, OR7E28P, H4C13, H2BC9, PRKACB, ECSCR, IGLVIV-64, H4C2, RP11-151M7.1, POLR3C,
TRAJ51, STEAP1B, MTRNR2L12, SAMD13, MAP3K5, ETNK1, SNX10, NBN, H2AC8, GXYLT1P4, IGLV3-30, DTX4, AMFR, RPL35P6, SPON2, HSD11B1, H3C15, H3C14, NUTM1, PDE6H, H4C1, CEP120, PPP4R2, HIPK3, TRAJ21,
BEND3P2, DAPL1, GRXCR2, ATP6V1A, SGPP1, RDH10, SEL1L, RP1-21P18.1, SLC30A5, H4C11, SLC15A5, ZNF124, RRM2B, TDRD9, MTRNR2L11, RP11-113A11.3, FEZF2, OR10AC1, ENTPD7, MBOAT1, GPD2, MINDY3, PRELID2P1, ATP6V0D2, MSR1,
SACK1B, DDIAS, APOO, PHKA1, NCAPH, OR6K3, PDE3B, MMP7, SUCNR1, TRAJ38, GCNT2, PEBP4, RP11-63P12.2, NRSN1, ENTHD1, H2AC20, OR4D5, H2AC12, LNPEP, TRAJ17, CPED1, FRMD7, TRBV28, ENPP4, CACUL1,
TRAJ53, H2BC4, CYP4X1, SLC35F5, MDFIC, NIPAL2, C3orf38, SLC31A1, SKOR2, MCU, ZNF75A, OR2A41P, EOGT, KBTBD8, MAGT1, MOSPD1, LPL, UHMK1, NANOS1, H2BC14, GBP3, ASAH2B, MICF, FOXB2, ZNF727,
H4C5, TRAJ26, TAFA4, AC073464.4, MREG, RP1-34B20.21, TMX2P1, REEP3, H2BC6, AC092421.1, SFT2D2, TRAJ45, RP11-510M2.8, AC013410.2, PNPLA8, GUCY1A1, APOL6, ITGAM, FAABTP, DTWD2, THRB, ATP2B2, GCNT4, SELENOI, SULT1C2,
DCSTAMP, RP11-524L6.4, TTC39B, NCK1, OR6K5P, CLIC4, CYP4V2, SLC71A2, SPATA18, SDC4, ATP2C1, CTD-2008O4.1, H2BC11, LRGUK, CHM, PLEK, KRT79, USO1, RPL34P3, TMEM117, EFCAB13, CLDN23, FBXL3, TOR1AIP2, EML4,
GXYLT1P6, ACO1, LIPA, ATL3, RASGEF1B, FANCE, NHLRC3, CICP10, IGLV7-35, SLC30A6, MAN1A1, STUM, TMEM236, ADORA2BP1, MBNL1, TRAJ29, AC006548.19, MPC2, PPP2R3A, OSBPL8, NR3C1, NEK7, SLC11A2, ANKRD30BL, ATP11B,
FGD4, RP13-77O11.11, FAIM, CTB-60E11.11, CSNK1G3, RPL23AP56, VCPIP1, SCPEP1, NDUFB5, NSUN3, XIAP, RP2, CTC-422A18.2, TRAV15, SLC1A4, HPGDS, RIMBP3, SPINT3, RP11-973N13.5, ALDH1A1, SYNC, TRAJ19, RP11-507J18.1, RAPGEF2, ACOX1,
MTMR6, OR8S21P, GPD1, TRAJ47, RP11-690D19.4, ATG4A, H2BC3, NRAS, BLZF1, RP11-376N17.4, DERL1, SLC39A9, MTRNR2L1, SPRING1, LMBRD2, UBE2W, CNIH3, USP33, WASHC4, DPYD, SEC22C, DIRAS2, RHO, RP11-201O14.2, ERAP2,
NDUFAF4P1, H2AC21, SLC71A1, MORC3, SPESP1, DNAJC3, BIRC2, CLIP4, PTH, RP11-341B24.3, KCNA10, PIK3AP1, RP11-174O3.1, TBC1D1, EAF1, TCAIM, H2BC18, DMXL1, SLC9A7P1, DNM1P47, FOCAD, CCDC117, GPRIN3, SLC25A46, TM9SF2
